Organism: Homo sapiens
Source: DisGeNET, all sources
Class: Disease or Syndrome

Score 0.3 or more (1):
- NPC2 (NPC intracellular cholesterol transporter 2)

Score below 0.1, mostly text-mined (8):
NPC1, ABCA1, COL1A1, DKC1, GNAS, LDLR, TNF, NEGR1

Disease: NIEMANN-PICK DISEASE, TYPE C2
UMLS: C1843366
